GO term: negative regulation of ribosome biogenesis
Species: Caenorhabditis elegans
Database: Gene Ontology annotations
Description: Any process that decreases the rate, frequency or extent of ribosome biogenesis. Ribosome biogenesis is the cellular process that results in the biosynthesis of constituent macromolecules, assembly, and arrangement of constituent parts of ribosome subunits.
Identifier: GO:0090071
Parent terms: is a negative regulation of cellular process; is a regulation of ribosome biogenesis
Regulates: negatively regulates ribosome biogenesis
Aspect: biological process
Evidence codes: IMP mutant phenotype

Genes annotated directly (1):
- ncl-1 (B box-type domain-containing protein;B-box type zinc finger protein ncl-1;RING-type E3 ubiquitin transferase): involved in, IMP PMID:28853436; IMP PMID:9508766
